Organism: Homo sapiens
Source: Harmonizome dataset GeneRIF Biological Term Annotations
Set type: biological term
Association: gene-biological term associations from literature-supported statements describing functions of genes
Measurement: association by literature curation

Genes (13):
- ARRB1 (arrestin beta 1)
- CACNA1E (calcium voltage-gated channel subunit alpha1 E)
- CHGA (chromogranin A)
- GNRH1 (gonadotropin releasing hormone 1)
- KISS1 (KiSS-1 metastasis suppressor)
- MAPK1 (mitogen-activated protein kinase 1)
- MAPK3 (mitogen-activated protein kinase 3)
- PCYT1B (phosphate cytidylyltransferase 1B, choline)
- TAC1 (tachykinin precursor 1)
- TAC3 (tachykinin precursor 3)
- TACR1 (tachykinin receptor 1)
- TACR2 (tachykinin receptor 2)
- TACR3 (tachykinin receptor 3)

Gene list: neurokinin
